microRNA: cfa-miR-362
Species: Canis lupus familiaris
Database: miRDB v6.0
Method: targets predicted by MirTarget, scored from 50 to 100; a score above 80 is most likely real

Predicted targets, score 80 to 90 (21):
- ATG14 (autophagy related 14)
- CYSLTR1 (cysteinyl leukotriene receptor 1)
- STRN3 (striatin 3)
- KTN1 (kinectin 1)
- ZNF644 (zinc finger protein 644)
- IRF8 (interferon regulatory factor 8)
- CHSY1 (chondroitin sulfate synthase 1)
- BHLHE41 (basic helix-loop-helix family member e41)
- AP1AR (adaptor related protein complex 1 associated regulatory protein)
- EIF3A (eukaryotic translation initiation factor 3 subunit A)
- SNX18 (sorting nexin 18)
- PRSS35 (serine protease 35)
- ALAD (aminolevulinate dehydratase)
- PIKFYVE (phosphoinositide kinase, FYVE-type zinc finger containing)
- MRPL43 (mitochondrial ribosomal protein L43)
- ACVR2A (activin A receptor type 2A)
- AZI2 (5-azacytidine induced 2)
- RAPGEF6 (Rap guanine nucleotide exchange factor 6)
- NOL4 (nucleolar protein 4)
- PIGN (phosphatidylinositol glycan anchor biosynthesis class N)
- CHKA (choline kinase alpha)

Predicted targets, score 90 to 100 (5):
ALDH6A1, LUC7L3, PLAGL2, RBM27, SYS1

Transcript models since retired from RefSeq, score 80 or more (50):
XM_005623429 XM_014117700 XM_014107956 XM_005631965 XM_014121095 XM_014121096 XM_014121097 XM_858595 XM_014115699 XM_014111947 XM_536048 XM_014117698 XM_003435590 XM_014114845 XM_005624271 XM_014117697 XM_014117701 XM_005623430 XM_534280 XM_005621945 XM_014116430 XM_005621942 XM_014111330 XM_014117699 XM_005621948
XM_005615355 XM_005618009 XM_005623428 XM_014117460 XM_005623432 XM_014112331 XM_014117702 XM_005623427 XM_005627812 XM_537455 XM_849916 XM_005624160 XM_005627795 XM_005623431 XM_005615356 XM_005640594 XM_005634919 XM_014110431 XM_014120713 XM_014116657 XM_014107957 XM_005622916 XM_014114847 XM_005619447 XM_005639831
